Organism: Danio rerio
Source: Alliance of Genome Resources disease annotations
Evidence codes: IEA electronic annotation

Associated genes (1):
- wdr62 (WD repeat domain 62): implicated via orthology, IEA based on WDR62 (Hsa), Wdr62 (Mmu)

Disease: primary autosomal recessive microcephaly 2 with or without cortical malformations
A primary autosomal recessive microcephaly that has material basis in homozygous or compound heterozygous mutation in the WDR62 gene on chromosome 19q13.
Identifier: DOID:0070293
Synonyms: MCPH2; primary autosomal recessive microcephaly 2; primary microcephaly 2 with or without cortical malformations; primary microcephaly type 2
Parent terms: is a autosomal recessive primary microcephaly
